Relations of Homo sapiens GP1BB in MSigDB transcription factor motif sets, through Pathway Commons

GP1BB has its expression controlled by GTF3A.